Transcription factor: ZNF3 (zinc finger protein 3)
Species: Homo sapiens
Database: ChEA3 tissue library, fibroblast
Content: genes co-expressed with the factor in samples of this tissue

Co-expressed genes (300):
ZFR2, GTF2IRD2, TTI2, TSPAN10, SHF, CCL16, H4C1, NCKAP1L, EFCAB12, H2BC3, TMEM120B, MARCKSL1P2, YEATS2, H4C13, E2F3P2, ARGFXP1, ANKRD30B, ZNF781, ATP5PD, H2AC7, ODAD1, RTCA, ST8SIA1, CD6, ACSF2,
H2AC12, U91328.2, AC098614.2, SULT1C2, BLTP3A, ISCA1, NPHP1, GSTO2, HS3ST2, SLC28A2, LAIR1, XYLT2, SLC24A4, OSBPL10, MATCAP2, PGPEP1, OR51E2, LGR6, DNAL1, DACT3, AC004386.4, MICA, S1PR3, LNX2, DDX25,
ANKRD62, GPR137C, ZNF835, ATG16L2, KCNMB4, BRIX1, NDUFB1, DDX19A, TEDDM1, H4C16, H2AC15, PCDHGB8P, SIAE, RAB37, LILRA5, PTCH2, CCDC24, TUBD1, SCLY, NUGGC, H4C9, ADRB1, PPIAL4G, OPRK1, MIR9-1HG,
H4C2, TMEM107, EPHA3, WDR31, AKIP1, DPP9, ADGRF1, SLC16A10, H4C11, LASP1NB, SLC5A5, HNF1B, GPR4, H2BC11, DAND5, AMT, ARGFX, CDC5L, INMT, TBR1, C20orf144, VPS50, HEMK1, SPIB, ZGLP1,
H2AC4, ADPRHL1, ZNF500, ZSCAN5A, ICA1L, ADAMTS18, RP1-62D2.4, KIAA0586, NPAP1P3, H4C5, H2BC17, H2AC2P, HMOX2, H4C8, PRMT7, FOXR2, ZNF556, ADGRD2, H3C13, PLCD4, RP11-570L14.1, SLC1A6, PPIE, FAM110D, CHAF1B,
ZNF623, MSX1, ZNF638, ZNF277, NOVA1, KLHL2, FKRP, MAP3K11, MOBP, H4C6, ELAPOR1, CTD-2369P2.10, RIPPLY3, GCM1, AC111200.2, SPAG7, DAGLB, FOXB1, ETV3, RND1, MAPK12, TLCD2, H4C15, NOX5, ZNF688,
ACOXL, NDUFS7, SLC15A1, ELOA3BP, CCDC170, GLRX5, ATP8A2, TCF7L1, RP11-333E13.4, PSD4, DCAKD, PTCH1, MRPS17P1, SLITRK2, TMPRSS11B, SEC22A, C5AR2, VTI1A, NDRG3, AC008686.1, PEX26, H2BC10, H2AC21, AZU1, FUT2,
CABYRP1, ZNF382, H2BC7, RP11-628J14.1, ZNF90P3, GNPTAB, INTS10, H2BC15, CCR3, RP1-296G17.3, RP11-350G24.2, FBXO48, H2AC8, OR4F28P, KB-1980E6.2, CPT2, RIMBP3B, MAPKBP1, IL1RAPL1, DBP, DEF8, GTF3C5, KLRK1, NFATC3, PAX6,
TMEM41A, RP11-252A24.2, SAMD13, TRMT9B, H4C4, TAF1D, TMEM130, ABC7-42418200C9.1, SATB2, H3C12, AICDA, KIN, ALG14, CRB1, GRIA4, EHMT1, SGSM2, CTD-2062F14.2, ANKZF1, HINT3, ZNF383, IFNL3P1, H2BC20P, ATP7A, C6orf132,
NOVA2, EMCN, AFMID, SLC25A48, ZSCAN31, MPZL3, TDRD12, CTD-3020H12.3, TRIM64EP, NGRN, CCNDBP1, DNAI4, BRAT1, ZBTB25, ZNF284, RAB29, RPS6KA6, CELF4, TOR3A, RP11-229P13.2, GOT2P1, ZNF8, GREB1, H3P4, MIGA1,
RP11-844P9.4, OAZ3, TCEANC, POM121L9P, GSTT1, NPFFR1, DNAJB5P1, ALDH8A1, SIX3, STAR, ARK2C, H4C14, CRELD2, DPF2, ODAPH, H2BC4, BCL10, RPLP0P2, SERAC1, RPL7L1, RP11-274J15.2, ZNF66, PSPN, CELF5, GRAMD4P5,
MAS1, PLEKHJ1, H3C3, NKAP, LDHBP3, ZNF285, RND2, VENTX, RP11-566K19.12, ELOA3P, FKBP9P1, OR52D1, SHISA9, ERBB4, AQR, DUX4L29, SRARP, RIMBP3, CH17-212P11.8, EEF1A1P40, SFI1, SLC11A1, RP11-173D3.3, RP11-329N22.2, OR51I1
